Organism: Homo sapiens
Source: CellMarker 2.0
Tissue: Breast
Condition: normal

Marker genes (5):
- CD44 (CD44 molecule (IN blood group)): experiment (PMID 32104513)
- ENG (endoglin): experiment (PMID 22940915)
- NOTCH4 (notch receptor 4): experiment (PMID 32104513)
- NT5E (5'-nucleotidase ecto): reported as CD73; experiment (PMID 22940915)
- THY1 (Thy-1 cell surface antigen): reported as CD90; experiment (PMID 22940915)

Cell type: Mesenchymal stem cell, Breast
Cell Ontology: CL:0000134
Papers: Exploring the stem cell and non-stem cell constituents of human breast milk. Cytotechnology 2012 (PMID 22940915) | NOTCH4 maintains quiescent mesenchymal-like breast cancer stem cells via transcriptionally activating SLUG and GAS1 in triple-negative breast cancer. Theranostics 2020 (PMID 32104513)
